Organism: Homo sapiens
Source: Harmonizome dataset HMDB Metabolites of Enzymes
Set type: metabolite
Association: protein-metabolite associations by manual literature curation
Measurement: association by literature curation

Genes (120):
- AGK (acylglycerol kinase)
- AKAP13 (A-kinase anchoring protein 13)
- ARAF (A-Raf proto-oncogene, serine/threonine kinase)
- ARHGAP29 (Rho GTPase activating protein 29)
- ARHGAP45 (Rho GTPase activating protein 45)
- ARHGEF2 (Rho/Rac guanine nucleotide exchange factor 2)
- ARHGEF28 (Rho guanine nucleotide exchange factor 28)
- AWAT1 (acyl-CoA wax alcohol acyltransferase 1)
- AWAT2 (acyl-CoA wax alcohol acyltransferase 2)
- BRAF (B-Raf proto-oncogene, serine/threonine kinase)
- CDC42BPA (CDC42 binding protein kinase alpha)
- CDC42BPB (CDC42 binding protein kinase beta)
- CDC42BPG (CDC42 binding protein kinase gamma)
- CDIPT (CDP-diacylglycerol--inositol 3-phosphatidyltransferase)
- CDS1 (CDP-diacylglycerol synthase 1)
- CDS2 (CDP-diacylglycerol synthase 2)
- CEL (carboxyl ester lipase)
- CHN1 (chimerin 1)
- CHN2 (chimerin 2)
- CHPT1 (choline phosphotransferase 1)
- CIT (citron rho-interacting serine/threonine kinase)
- DAGLA (diacylglycerol lipase alpha)
- DAGLB (diacylglycerol lipase beta)
- DEF8 (differentially expressed in FDCP 8 homolog)
- DGAT1 (diacylglycerol O-acyltransferase 1)
- DGAT2 (diacylglycerol O-acyltransferase 2)
- DGAT2L6 (diacylglycerol O-acyltransferase 2 like 6)
- DGKA (diacylglycerol kinase alpha)
- DGKB (diacylglycerol kinase beta)
- DGKD (diacylglycerol kinase delta)
- DGKE (diacylglycerol kinase epsilon)
- DGKG (diacylglycerol kinase gamma)
- DGKH (diacylglycerol kinase eta)
- DGKI (diacylglycerol kinase iota)
- DGKK (diacylglycerol kinase kappa)
- DGKQ (diacylglycerol kinase theta)
- DGKZ (diacylglycerol kinase zeta)
- GAL3ST1 (galactose-3-O-sulfotransferase 1)
- GMIP (GEM interacting protein)
- KSR1 (kinase suppressor of ras 1)
- KSR2 (kinase suppressor of ras 2)
- LIPC (lipase C, hepatic type)
- LIPE (lipase E, hormone sensitive type)
- LIPF (lipase F, gastric type)
- LIPG (lipase G, endothelial type)
- LPL (lipoprotein lipase)
- MOGAT1 (monoacylglycerol O-acyltransferase 1)
- MOGAT2 (monoacylglycerol O-acyltransferase 2)
- MOGAT3 (monoacylglycerol O-acyltransferase 3)
- MYO9A (myosin IXA)
- MYO9B (myosin IXB)
- PCYT1A (phosphate cytidylyltransferase 1A, choline)
- PDZD8 (PDZ domain containing 8)
- PGS1 (phosphatidylglycerophosphate synthase 1)
- PITPNM1 (phosphatidylinositol transfer protein membrane associated 1)
- PLCB1 (phospholipase C beta 1)
- PLCB2 (phospholipase C beta 2)
- PLCB3 (phospholipase C beta 3)
- PLCB4 (phospholipase C beta 4)
- PLCD1 (phospholipase C delta 1)
- PLCD3 (phospholipase C delta 3)
- PLCD4 (phospholipase C delta 4)
- PLCE1 (phospholipase C epsilon 1)
- PLCG1 (phospholipase C gamma 1)
- PLCG2 (phospholipase C gamma 2)
- PLCH1 (phospholipase C eta 1)
- PLCH2 (phospholipase C eta 2)
- PLCZ1 (phospholipase C zeta 1)
- PLEKHM1 (pleckstrin homology and RUN domain containing M1)
- PLEKHM1P1 (pleckstrin homology and RUN domain containing M1 pseudogene 1)
- PLEKHM3 (pleckstrin homology domain containing M3)
- PLPP1 (phospholipid phosphatase 1)
- PLPP2 (phospholipid phosphatase 2)
- PLPP3 (phospholipid phosphatase 3)
- PNLIP (pancreatic lipase)
- PNLIPRP1 (pancreatic lipase related protein 1)
- PNLIPRP2 (pancreatic lipase related protein 2 (gene/pseudogene))
- PNLIPRP3 (pancreatic lipase related protein 3)
- PNPLA2 (patatin like domain 2, triacylglycerol lipase)
- PNPLA3 (patatin like domain 3, 1-acylglycerol-3-phosphate O-acyltransferase)
- PNPLA4 (patatin like domain 4, phospholipase and triacylglycerol lipase)
- PRKCA (protein kinase C alpha)
- PRKCB (protein kinase C beta)
- PRKCD (protein kinase C delta)
- PRKCE (protein kinase C epsilon)
- PRKCG (protein kinase C gamma)
- PRKCH (protein kinase C eta)
- PRKCI (protein kinase C iota)
- PRKCQ (protein kinase C theta)
- PRKCZ (protein kinase C zeta)
- PRKD1 (protein kinase D1)
- PRKD2 (protein kinase D2)
- PRKD3 (protein kinase D3)
- RACGAP1 (Rac GTPase activating protein 1)
- RAF1 (Raf-1 proto-oncogene, serine/threonine kinase)
- RAPGEF2 (Rap guanine nucleotide exchange factor 2)
- RASGRP1 (RAS guanyl releasing protein 1)
- RASGRP2 (RAS guanyl releasing protein 2)
- RASGRP3 (RAS guanyl releasing protein 3)
- RASGRP4 (RAS guanyl releasing protein 4)
- RASSF1 (Ras association domain family member 1)
- RASSF5 (Ras association domain family member 5)
- ROCK1 (Rho associated coiled-coil containing protein kinase 1)
- ROCK2 (Rho associated coiled-coil containing protein kinase 2)
- SGMS1 (sphingomyelin synthase 1)
- SGMS2 (sphingomyelin synthase 2)
- SNTG1 (syntrophin gamma 1)
- STAC (SH3 and cysteine rich domain)
- STAC2 (SH3 and cysteine rich domain 2)
- STAC3 (SH3 and cysteine rich domain 3)
- TNS2 (tensin 2)
- TRPC3 (transient receptor potential cation channel subfamily C member 3)
- TRPC6 (transient receptor potential cation channel subfamily C member 6)
- TRPC7 (transient receptor potential cation channel subfamily C member 7)
- UNC13A (unc-13 homolog A)
- UNC13B (unc-13 homolog B)
- UNC13C (unc-13 homolog C)
- VAV1 (vav guanine nucleotide exchange factor 1)
- VAV2 (vav guanine nucleotide exchange factor 2)
- VAV3 (vav guanine nucleotide exchange factor 3)

Gene list: DG(22:5(7Z,10Z,13Z,16Z,19Z)/22:6(4Z,7Z,10Z,13Z,16Z,19Z)/0:0)
Link: http://www.hmdb.ca/metabolites/HMDB07759
